CCDC38
Homo sapiens, miEAA, miRTarBase mature

microRNAs (24):
- hsa-miR-409-3p
- hsa-miR-33a-3p
- hsa-miR-297
- hsa-miR-455-3p
- hsa-miR-658
- hsa-miR-567
- hsa-miR-361-3p
- hsa-miR-1227-3p
- hsa-miR-6086
- hsa-miR-6840-3p
- hsa-miR-377-5p
- hsa-miR-335-5p
- hsa-miR-25-5p
- hsa-miR-190a-3p
- hsa-miR-4695-5p
- hsa-miR-1277-5p
- hsa-miR-665
- hsa-miR-4252
- hsa-miR-410-3p
- hsa-miR-6499-3p
- hsa-miR-5011-5p
- hsa-miR-6516-5p
- hsa-miR-3924
- hsa-miR-4537
